Organism: Homo sapiens
Source: DGIdb

Targets (4):
- PAK4 (p21 (RAC1) activated kinase 4): inhibitor; GuideToPharmacology
- PAK3 (p21 (RAC1) activated kinase 3): inhibitor; GuideToPharmacology
- PAK1 (p21 (RAC1) activated kinase 1): inhibitor; GuideToPharmacology
- PAK2 (p21 (RAC1) activated kinase 2): inhibitor; GuideToPharmacology

Compound: FRAX597
